# pancreatic epsilon cell differentiation

Organism: Homo sapiens
Source: Gene Ontology annotations
Aspect: biological process
Evidence codes: IEA electronic annotation; ISS sequence or structural similarity

The process in which relatively unspecialized cells acquire specialized structural and functional features of a pancreatic epsilon cell. A pancreatic epsilon cell is a cell in the pancreas that secretes ghrelin.

Genes annotated directly (1):
- RFX6 (regulatory factor X6): involved in, ISS; IEA

Identifier: GO:0090104
Synonyms: pancreatic E cell differentiation
Parent terms: is a enteroendocrine cell differentiation; part of endocrine pancreas development
